Compound: terbinafine
Species: Homo sapiens
Database: DrugCentral

Targets (5):
- ADRA2A (adrenoceptor alpha 2A): pKi 5.67; gpcr
- CYP2D6 (cytochrome P450 family 2 subfamily D member 6 (gene/pseudogene)): pIC50 6.699; enzyme
- SIGMAR1 (sigma receptor chaperone 1): pKi 6.628; membrane receptor
- SLC6A2 (solute carrier family 6 member 2): pKi 5.388; transporter
- SQLE (squalene epoxidase): pKi 7.52; enzyme
